Bilateria
Rattus norvegicus, miEAA, MirGeneDB node family precursor

microRNAs (69):
rno-let-7a-1, rno-let-7a-2, rno-let-7b, rno-let-7c-1, rno-let-7c-2, rno-let-7d, rno-let-7e, rno-let-7f-1, rno-let-7f-2, rno-let-7g, rno-let-7i, rno-mir-1, rno-mir-124-1, rno-mir-124-2, rno-mir-124-3, rno-mir-133a, rno-mir-133b, rno-mir-137, rno-mir-141, rno-mir-153, rno-mir-182, rno-mir-183, rno-mir-184, rno-mir-190a-1, rno-mir-190a-2,
rno-mir-190b, rno-mir-193a, rno-mir-193b, rno-mir-1b, rno-mir-200a, rno-mir-200b, rno-mir-200c, rno-mir-206, rno-mir-210, rno-mir-216a, rno-mir-216b, rno-mir-219a-1, rno-mir-219a-2, rno-mir-219b, rno-mir-22, rno-mir-25, rno-mir-29a, rno-mir-29b-1, rno-mir-29b-2, rno-mir-29b-3, rno-mir-29c-1, rno-mir-29c-2, rno-mir-31a, rno-mir-33, rno-mir-34a,
rno-mir-34b, rno-mir-34c, rno-mir-363, rno-mir-365, rno-mir-375, rno-mir-429, rno-mir-449a, rno-mir-449c, rno-mir-7a-1, rno-mir-7a-2, rno-mir-7b, rno-mir-92a-1, rno-mir-92a-2, rno-mir-92b, rno-mir-96, rno-mir-98, rno-mir-9a-1, rno-mir-9a-2, rno-mir-9a-3
